Gene list: yaci and bcma stimulation of b cell immune responses
Species: Homo sapiens
Database: Harmonizome dataset Biocarta Pathways
Set type: pathway
Association: protein-pathway associations from curated pathways
Measurement: association by literature curation

Genes (8):
- TNFRSF17 (TNF receptor superfamily member 17)
- TRAF6 (TNF receptor associated factor 6)
- TNFSF13 (TNF superfamily member 13)
- TRAF2 (TNF receptor associated factor 2)
- TNFSF13B (TNF superfamily member 13b)
- TRAF5 (TNF receptor associated factor 5)
- TRAF3 (TNF receptor associated factor 3)
- TNFRSF13B (TNF receptor superfamily member 13B)
